Transcription factor: Kdm4c (lysine (K)-specific demethylase 4C) (part 3 of 4)
Species: Mus musculus
Database: TFLink, small- and large-scale evidence

Targets, continued:
Pde7b, Rpl35a, Frg1, Phf20, Slc38a9, Sdad1, Slc6a3, Tpd52l1, Pou2f2, Srpk2, Cldn34c1, Camkk1, Prkacb, Cd320, Fkbp3, Iars1, Sp1, L1cam, Olfml2a, Gzf1, Tbl1xr1, Trp53bp1, Cdcp2, Cadps, Zfp697,
Mitd1, Clcn6, Aebp2, Tob1, Uba5, Atp5pd, Ank2, Dguok, Dnajc19, Tars2, Fbxo44, Gad1, Poli, Nt5el, Nsrp1, Ikzf5, Fpgs, Aven, Tcof1, Zfp111, Limch1, Pde5a, Adam18, Npffr1, Wdr76,
Nicol1, Cdc50a, Nudt19, Trappc11, Trp53inp1, Ncapg2, Isl2, Dhx16, Mmp28, Myb, Herc1, Abhd16a, Fam163b, Haus8, Cttn, Efna4, Igf1r, Hacd2, Vopp1, Parva, Fkbp7, Vldlr, Pigv, Tex9, Dazap1,
Cds2, Gins4, Pygb, Itgal, Sohlh2, Zfp609, Tbc1d10b, Col4a1, Agps, Man1a, Larp1, Zfp946, Srrm1, Mrps34, Pax5, Ckap2l, Clec2d, Otos, Bak1, Mt1, Pla2g4a, Rbm18, Trmt1, Mkx, Cpeb2,
Gm28041, Dcun1d2, Ly6h, Gm13889, Aldh16a1, Tpi1, Mtor, Erp44, Kcnd2, Sec62, Vps28, Sh3tc1, Cep120, Ralgps1, Arfip2, Cyb5d1, Gprc5a, Sack1d, Rbpjl, Col2a1, Slc49a4, Gm49342, Anapc16, Canx, Trappc4,
Ergic3, Dph1, Tpgs2, Hdac7, Ampd3, Dnase2a, Mrpl14, Coa7, Commd6, Armc6, Pif1, Ell3, Zfp989, Dgka, Ppp2r3c, Mfap3l, Nbr1, Farp2, Hhipl1, Tbk1, Cdc7, Tmem245, Mrpl39, Park7, Rad51c,
Ccl25, Tomm40l, Dmxl2, Acsbg1, Cwh43, Tmem256, Cdk2ap1, Mpc1, Trpt1, Akna, Zfp3, Vezf1, Gemin7, Ankrd6, Ube2c, Cd46, Gm527, Slc25a44, Lhfpl5, Iscu, Cep63, Egfl7, Acsl3, Nle1, Itprid2,
Tacc3, Fabp12, Oprm1, B230307C23Rik, Gpalpp1, Asgr1, Atg4c, H2ac1, Mgat2, Cox6b1, Mtarc2, Gabbr1, Zim1, Ifngr2, G3bp1, Dusp6, Ift25, Tmem275, Alkbh1, Fbxo17, Gtf2h1, Trpm6, Uqcc4, Aldh4a1, H2-T24,
Foxn2, Bend6, Wdr11, Esco1, Cd244a, Kcnip1, Bbs4, Pgbd5, Pus1, Mphosph8, Amt, St3gal5, Col9a3, Ctsd, Mims1, Pole3, Foxp4, Lrguk, Nrf1, Cox4i2, Zfx, Gstm6, Tmpo, Coro1a, Ect2l,
Acox2, Pard3b, Nmb, Zfhx3, Cited4, Prrx2, Baz1b, Sncaip, Cep97, Mob2, H2ac11, Rae1, Sptlc2, Skp2, Eml6, Hopx, Gtf2h4, Rbm12b1, Slc19a1, Wdr41, Dync2li1, Trmt44, Inpp5e, Slco4a1, Btla,
Odf2l, Mex3d, Nhp2, Tmem223, 4930503L19Rik, Sdf2, Fnip1, Slc6a4, Slc60a2a, 4930408O17Rik, Polr3f, Slc40a1, Usp20, Prr14l, Gpr18, Hes2, Csnk1g1, Zfp346, Tacc1, Ucp1, Dld, Susd1, Dctn6, Pphln1, Tmem45a2,
Ipo9, Btbd18, Tpd52l2, Nod2, Cpne5, Bclaf3, Akap13, Hmgcr, Tns3, Ufm1, Dmac2l, Ctdsp2, 9430015G10Rik, Eif4enif1, Ipo8, Mex3a, Rnf126, Lemd3, Tmcc2, Tyro3, Plin2, Pdzd7, Srpx, Dapk3, Cacng5,
Rbmxl1, Tal1, Ankrd34b, Samd5, Cdyl2, Plekhh3, Dnajc2, Cnih2, Rgs12, Pgpep1, Bbs5, Mcl1, Rbm47, Ank1, Zfp593, Dok2, Rims2, Zfp935, Rbp7, Gmppa, Trub2, Kif20b, Coa4, Rab22a, Tmie,
Irf7, Ube3b, Polg2, Nsun7, Sfrp4, Dera, Xrn2, Elavl2, Crebl2, Cabp7, Cflar, Rai2, Barhl1, Morc2a, Cnn1, L3mbtl3, Zfp874b, Smad1, Zfc3h1, Rassf4, Sult2b1, Hbp1, Socs1, Synrg, Slc35b4,
Rtraf, Bcan, Rhno1, Lrrc57, Uvrag, Stk24, Eid2, Trf, Preb, Arf1, Utp25, Tfrc, Spats1, Plxnb2, Rgmb, Zdhhc15, Lca5, Nme5, Cry1, Bcorl1, Txndc5, Atpaf1, Fam216a, Ccdc158, Anapc15,
Ccnd1, Stkld1, Cpsf2, Cfl1, Slc23a2, Gps1, Rnf128, Tlr3, Laptm5, Birc5, Rph3a, Osbpl3, Hrob, Alkal1, Mrpl19, Tmed9, Rab1a, Wfs1, Impact, Slc33a1, Abcg3, Aif1l, Plekha5, Sec14l2, Ccin,
Gm28305, Pole, Unc13a, Crybg1, Taok3, Trp53i11, Hebp1, Dnajc10, Slc20a1, Hmgxb4, Reps1, Mcm10, Adam2, Slc22a5, Tapbpl, Smg1, Ppm1j, Mettl28, Cep350, Rfc5, Pros1, Eftud2, Nrros, Zfp287, Mllt10,
Elf3, Arpc4, Mroh5, Mertk, Pou4f3, Galc, Pcnx4, Slc25a53, Klf4, Hcn3, Hmmr, Rbks, Vars1, Fhdc1, Gabarapl2, Gstk1, Zfp106, Tada1, Ston2, Ydjc, Inava, Iffo2, Shc3, Tll1, Rpusd2,
Hyal2, Taf7l2, Phyhip, Nhlrc2, Rnf103, Mrps6, Safb2, Scarb1, Gga3, Zfp1003, Apobec1, Gm10775, Zfp84, Zfp853, Hif1an, Rfk, Itgam, Tspo, Ccdc73, Cadps2, Soat2, Gdf11, Rita1, Ormdl1, Pigm,
Gm29609, Gbp2, Mmgt1, Agpat5, Wdr6, Traf2, Trpm5, Terf2, Arih2, Tmed5, Nr2c2, H3-3a, Lrrc4b, Polr2j, Peli1, Eng, Sfxn1, Skic2, Id2, Srsf10, Kank4, Ninl, Prelid2, Pik3r3, Igf2r,
Cic, Uba1, Rras, Cftr, Inhca, Dnajc13, Tbccd1, Tcerg1, Lrp5, Six1, Kdsr, Gm10406, Mapk3, 4933424G06Rik, Add3, Rmnd1, Tram1l1, Bcas2, Lrwd1, Nefm, Manba, Jak1, Hsd11b2, Mapk11, Mtln,
Chst9, Matn4, Casp8ap2, Cnbd2, Slc7a8, Trappc1, Erich2, Otop3, Napepld, Xkr5, Ccna1, Htra3, Pdhx, Gpr27, Rpusd1, Psmb7, Nxnl2, Gsto2, Slc34a2, Tprn, Sdhaf2, Sgtb, Rpl4, Tex261, Dcst1,
H1f5, Map7, Ddx47, Atad5, Tmem70, Bfar, Svil, Cct4, Tmt1a, Tex30, Tulp1, Rnf157, Mosmo, Gnpat, Pard6g, Edn1, Ubl7, Ca10, Pnn, Fut8, Fbxl18, Pkdcc, Fosl2, Ubb, Blvrb,
Prkch, Arpin, Spink2, Gipc2, Tdrd3, Dnai7, Entpd1, Tnfrsf13b, Blvra, Sdk1, Sptbn4, Gltp, Nisch, Rplp1, Grk5, Dis3l2, Rbm22, Gpr63, Cldn12, Lmbr1, Iqce, Abhd4, Cyb5a, Igf1, Kank2,
Pdgfrb, Mapt, Dll1, Gm3164, Pitpnm1, Acsl6, Cxxc5, Zbed6, Txn2, Gm10645, Ndufs4, Zfp426, Mn1, Cdkn2aip, Nid2, Ednrb, Hells, Pcdha1, Helt, Ube2b, Slc12a2, Fam13c, N4bp2, Tek, Lsm2,
Tra2b, Ggnbp1, Prr16, H2ac18, Cdip1, Chek2, Grb7, Toe1, Mogs, Smad2, Kars1, Msantd2, Dlx6, Trim34a, Chd6, Dgki, Slc10a7, Hdac11, Msi2, Gcat, Ccna2, Casp2, Sppl2b, Psmc4, Armc7,
Rps3a1, Bloc1s6, Pld3, Mcat, Ripk1, Otulin, Shcbp1l, Ece2, Gskip, Gadl1, Tmem175, Tuba1b, Pkia, Arhgef16, Slc25a27, Stap1, Nup107, Alk, Phospho1, Agfg2, Calu, Zfp786, Eaf1, Atl1, Tmem60,
Ppic, Rps19, Hs2st1, Prpf4b, Smg8, Gm44503, Ino80, Pdrg1, Syngr3, Actg1, Slc35c1, Wdr33, Kcnn3, Kcne3, Yap1, Hmgn2, Spidr, Comtd1, Skic8, St8sia6, Atp6v1e1, Dctn1, H1f10, Slc68a1, Pradc1,
Zfp229, Mmp17, Inka1, Stat5b, Furin, Prelid3b, Myl6, Tcn2, Zfp777, Prdm16, Fcer1g, Slc25a28, Wnt4, Ccndbp1, Pcyt1a, Krabd3, Nfil3, Ndufs5, Agpat3, Lias, Apeh, Bcl9l, Amacr, Pdcd6, Pabpc4,
Rac2, Tmem150b, Alkbh5, Rad54l2, Rab7, Mlkl, Abhd18, Nxf1, Rhog, Mrps5, Apbb1ip, Acat3, Gfus, Macrod2, Akr1c19, Wnt1, Usp24, Ada, Uqcc3, Erap1, Aar2, Ssr4, Rnd3, Hnrnph1, Zfp423,
Tradd, Thoc7, Atp5f1b, Mrpl18, Nags, Phf21a, Syt3, Deup1, Gm21969, Adprh, Crem, Lmtk2, Tmem43, Khsrp, B4galnt3, Myh10, C1d, Supt3, Nmnat1, Sec22a, Tmsb15a, Akain1, Mettl9, Sh3bgrl3, Shkbp1,
Timm8b, Uspl1, Nfkbib, E2f4, Slbp, Pusl1, Uchl1, Cecr2, Asap2, Cebpb, Mlxipl, Gpr146, Bbof1, Blcap, Pla2g12a, Msx1, Snapc2, Dpysl3, Prr14, Upp1, Susd4, Timm10, Tmtc1, P2rx5, Mbd5,
Arfgap3, Ahdc1, Dock9, Hdc, Cebpzos, Myzap, Sestd1, Kif1a, Irs1, Unc79, Gls2, Sv2b, Plau, Cenpa, Nudt12, Ccdc146, Dock2, Sike1, Gns, Rab29, Vps37a, Anxa5, Pfkp, Cerkl, Cnep1r1,
Lrrc24, Adipor1, Adad2, Trex1, Slc39a8, Glce, Sox13, Lmnb1, Grin2b, Sec16b, Zfp109, Zfp950, Gtf3c6, Tmod2, Skp1, Hspa12b, Cdcp1, Tsc22d1, Sh2b3, B3gnt2, Tbrg1, Tmed10, Lzic, Tmem229b, Palmd,
Shisal2a, Urod, Spns3, Lhx4, Rplp0, H2bc18, Spred3, Cdipt, Frmd3, Alyref, Cytip, Tubb5, Ssh3, Bud23, Dop1b, Ccdc134, Tmem130, Xrn1, Serpinb1a, Zfp536, Drap1, Wipi1, Usp10, Faxc, Metrn,
Cdc42ep3, Acot12, Ciapin1, Cdkn2a, Dctn3, Rpp30, Atg16l1, Lypd3, Hddc3, Brpf1, Abcg2, Jag1, Csnk1d, Lrrc27, Snx33, B4galt7, Cstad, Tmem201, Tspan15, Rbpms2, Rbfox2, Rpl7a, Ppp4r2, Npy1r, Crls1,
Becn1, Adsl, Dhcr24, Cox6a1, Il10ra, Wars1, Vps25, CN725425, Rdh10, Tcaf1, Ralgapa2, Mis12, Ibtk, Cnot2, Nqo1, Htr2c, Ctsg, Saxo2, Cyth1, Fibcd1, Gdpd1, Chm, Zbtb1, Zmym1, Wnt2b,
Trim35, S1pr2, Kdm4d, Fbxl7, Vcpkmt, Nudt21, Tmem171, Mamstr, Snx15, Hps5, Zranb1, Jhy, Dcun1d4, Ccdc12, Nkpd1, Ncln, Gm14443, Rpap2, Des, Osgep, Paip2, Pccb, Pnisr, Slc1a4, Slc10a3,
Dhx35, Syne4, Nup54, Igf2, Psd3, Hacl1, Rragc, Ddx39a, Zbtb17, Zfp113, B3galnt1, Heyl, Mical1, Cops3, Piwil4, Atp6ap2, Prkra, Kif14, Pnpt1, Ccdc77, Polr1h, Ripply3, Myo1h, Hs6st2, Gjd2,
Helb, Scyl2, Tlr6, Vangl2, Zfp51, Tmem255a, Pnrc1, Poglut2, Fbl, Zfyve26, Ap3s1, Htr6, Gm5475, 3110082J24Rik, Exosc9, Cdk5, Phtf2, Slc38a2, AU040320, Cacna1g, Mmab, Ang2, Atp6v1c2, Selplg, Tpgs1,
Cckbr, Fosb, Rptor, Ube2e1, Cetn4, Ppp1r3d, Yars1, Net1, Gstt1, Mprip, Esyt1, Acd, Tuba8, Vars2, Timcc, Gna11, Csnk1g3, Trim45, Plcb4, Hmbs, Ociad2, Fam163a, Rnf146, Med14, B3gnt7,
Zmynd19, Kdm6a, Ino80c, Fam89b, Rpl13a, Pla2r1, Aldh1b1, Zfp354a, Creb3, Sh3gl2, Slc47a2, Epha6, Aff1, Zbtb12, Exog, Ugdh, Fras1, Frmd5, Ino80b, Pex3, Slain2, Bche, Dbndd2, Reep6, Scrn2,
Glrx3, Ptpn6, Cdk10, Map2k2, Myrf, Cyp1b1, Bnc2, Ppm1d, Lamb3, Glod4, Ccnq, Zfp551, Stradb, Magi1, Sh3yl1, Papola, Ncs1, Dusp11, Gabrq, Ap2a1, Tmem191, Arl4c, Sbf2, Lyrm9, Pts,
Nf1, Stard8, Ly6g5b, Egflam, H2-Q7, Cdin1, Dydc1, Gdf5, Tmem129, Vezt, Ring1, Rex1bd, Cacnb3, Cyb561d2, Cog4, Aasdhppt, Atp1b2, Pbx2, Paf1, Mast3, Ptma, Crygd, Ppm1l, Tmem170b, Hspb1,
Pacrg, Trgv7, Sertad2, Cox7a1, Jund, Vkorc1, Greb1, Tmem19, Ndufa10, Klc4, Amdhd2, Gm20403, Npr2, Lcmt1, Trmt2a, Eif4a3, Golga7, Shld2, Fbxw2, Opcml, Hmces, Cyb5d2, Styxl1, Crtc2, Tubgcp3,
Nr4a2, Setd6, Dpp7, Slc1a3, Yif1b, Pacsin2, Hcfc1, Hoxd13, Smad9, Smim24, Ints14, Zfp800, Fancb, Gbx1, Rabgap1l, Dars1, Bfsp2, Cblb, Eps8l2, Rasd1, Polr2m, Catspere2, Slc7a1, Casp8, Ip6k2,
Celsr1, Nadk, Saraf, Mtmr1, Zfp507, Cyb5r2, Rnf121, Fbxl9, Uvssa, Prc1, E130114P18Rik, Dio3, Nmnat3, Elob, Stmn1, Rnf123, Zfp248, Npepps, Gpc6, Zfyve27, Ppm1h, Arhgap8, Mtx1, Oxsm, Ehbp1,
Card9, Barx2, Arrdc2, Exoc5, Kif3a, Adamts7, Slc38a8, H60b, Marchf3, Emc7, Ankrd17, Kcnc2, Gm20521, Eepd1, Thnsl1, Cdc25b, Appl2, Kash5, Srl, Mcc, Hemk1, Rhob, Lin9, Smurf2, Katnb1,
Tlcd1, Ncapg, Parp2, Grwd1, Dcaf11, Rap1gds1, Zfp821, Ascc3, Sh3bp5, Tcf24, Zfp292, Kansl1, Slc12a9, Tor2a, Adat2, Kifc3, Mbp, Rfc4, Atat1, Slc8a2, Acat1, Pgls, Naa35, Zdhhc14, Gtf2e2,
Htra2, Pdap1, Drosha, Srek1ip1, Ngrn, Rpn2, Cyp4x1, Cited1, Alox5ap, Ccdc191, Hacd4, Adamts3, Fam167b, Ptcra, Ryk, Gfra3, Leprot, Dact3, Rtn4rl1, Tafa5, Cabin1, Mrpl32, Lin7a, Csgalnact2, Adap2,
Ints7, Icmt, Unc5d, Anpep, Ttc32, Ndfip2, Ipo4, Smndc1, Gmfg, Cplx3, Zswim3, Lair1, Emc6, Psmd1, Cgn, Zrsr2, Tor1aip2, Sema4a, Zfp868, Rpl31, Ubxn2a, Ccdc85c, Nek6, Prpf38a, Kiss1r,
Miox, Zfp689, Gatb, Dna2, Exoc8, Gm28308, Ets1, Tuba4a, Ptprz1, Atpaf2, Lasp1, Gm20696, Pms1, Tubg1, Dbn1, B3galt5, Amz2, Exoc3, Clec1b, Vpreb1a, Zfp438, Inka2, 2810408A11Rik, Rps6kc1, Spata13,
Meiosin, Zdhhc24, Stk38, Klhl7, Zmym5, Znrf1, Slc25a32, Piezo1, Prpf4, Pax6, Extl1, Mael, Atxn7l1, Zscan10, Prmt7, Rgs7, Kcns1, Snx13, Elovl3, Rsl1d1, Dnajc5b, Odr4, Rtn3, Hoxa3, Gtf2h5,
Pdxp, Dennd2c, Rbm6, Exo5, Egln1, Grhl2, Nit1, Hoxb5, Serf1, Bdh2, Clcn7, Efhc1, Ccdc68, Cept1, Nop14, Flvcr2, Mgst1, Med12l, Proser3, Tnfaip8l1, Gm3625, Nr2f2, B3gat3, Srsf9, Kcnq5,
Sf1, Snx4, Rbms2, Ptges2, Ankef1, Rpp40, Dlk1, Dnai4, Trpv2, Ssbp1, Zgpat, Poln, Sypl1, Ap4m1, Gabarap, Fbxl6, Chordc1, Rps6ka4, Iqcc, Clybl, Mga, Mgst3, Tsga10, Syt11, Derl2,
Mplkip, Pih1d1, Dennd6a, Gm14322, Rtkn, Thap1, Diablo, Plppr1, A430033K04Rik, Gsdme, Exoc2, Trpm2, Eif4a1, Rapgef3, Gng10, Hs6st3, Kcng1, Uhmk1, Cct7, Ndufc2, Ltbp2, Gpat4, 2310061I04Rik, Gm10718, Capns1,
Myo10, Elovl2, Cbfb, Zkscan17, Plcl2, Aipl1, Unc13b, Cdk6, Lrp8, Slc8b1, Coa3, Cass4, Arhgap23, Rusf1, Zfp148, Gcn1, Hmox2, Cimap2, Nudt9, Arpc2, Kctd11, Pick1, P2rx2, Gprasp2, Trim32,
Sec14l4, Shoc2, Kmt2b, Yipf6, Psmg2, Zfp764, Oprd1, Dgke, Zfp518a, Calhm2, Ptpn3, H2ac6, Zmynd11, Me1, Cradd, Septin2, Rtn1, Tmem135, Clmp, Snx20, Prok2, Rttn, Casp14, Xrcc3, Garnl3,
Irgm2, Myd88, Stard9, Klc1, Mars2, Rab27a, Ndufs7, Mphosph10, Mydgf, Stag1, Ttll12, Tnfrsf8, Dnm3, Atp13a4, Rasgef1a, Tmem267, Gtf2ird2, Izumo1, Arl6, Krt222, Atg13, Asxl1, Slc25a43, Cpap, Dzip1,
Psmb6, Ang, Lama4, Cdc42ep2, Gemin2, Lrpap1, Psrc1, Bend5, Spopl, Bdp1, Slx1b, Fbln5, Rabep2, Clip1, Rhbdl3, Flt1, Kctd21, Hycc1, Nsmce1, Triap1, Parp10, Zkscan8, Nfam1, Cryab, Ndufb5,
Tnfrsf11b, Lrp1b, Nop10, Zfand4, Prdm9, Pou4f1, Zfp286, Strbp, Slit3, Cped1, Tmem271rt, Rnaseh2b, Ppip5k2, Ccl24, Smdt1, Lgr6, Vps37c, Pikfyve, Pygl, Dsel, Pde1b, Serpini1, Cd2ap, Cox5b, Med13,
Chd8, Mapk1, Apba1, Cmtr2, Entpd6, Arhgap11a, Gm10190, Sntg2, Nrdc, Prpf31, Ntn5, Aak1, Sdc1, Rps6ka1, Zbtb6, Oma1, Fgd2, Eif4g2, Zeb2, Rab11fip3, Eif4ebp1, Kif20a, Phb1, Parp12, Tspyl1,
Gimap9, Cggbp1, Gtf2h3, Trp53bp2, Lingo3, Gpatch1, Slc25a39, Actn3, Mpp1, Zfp942, Tmco1, Gna12, Chrne, Ankrd54, Cetn2, Cbln1, Klhl35, Smim19, Eif3f, Rgs9, Tm9sf2, Nos1ap, Ctps2, Sec61a1, Haus2,
Zfp952, Sall4, H2az2, Igf2bp2, Abce1, Wnk2, Aire, Lypla2, Usp13, Sugct, Ppp4r4, Icam2, Pnpla8, Cth, Mdm2, Ccdc43, Wnt7a, Sptb, Dcaf10, Gkap1, Ralgapa1, Mmadhc, Trank1, Cse1l, Cenpi,
Itih5, Gdf6, Bccip, Rpl39l, Naip5, Polr3e, Ell2, C1galt1, Lyrm4, Ufsp2, Rpl27, Galnt12, Tgfb2, Cit, Fsd1, Ubr5, Ftl1, Islr2, Ubr7, Rab3ip, Kcna6, Tfb2m, Dusp28, Zfp472, Eif1ad,
Aimp1, Wdr90, Abat, Cdca5, Cep170, Mpnd, Tbc1d10c, Tcta, Bcl11b, Gmnn, Hikeshi, Slitrk3, Pyurf, Bri3bp, Klf10, Zc3h12c, Tmem237, Nfix, Tbx15, Aph1b, Abhd14b, Lpin3, Zfp280d, Grik3, Plpp7,
Ttc1, Mob3c, Orc2, Ap1s3, Rps2, Tbc1d9b, Gen1, Dctn2, Rpa1, Ulk1, Actr1b, Zbtb7b, Anks3, Ran, Cnot12, Rtf1, Tmem67, Capn2, Tbcb, Yif1a, Pde7a, Sub1, Gchfr, Xab2, Pik3cb,
Adcy5, Micos10, Ftsj1, Sh3bp5l, Zfp462, Ccs, Rassf3, Cct2, Helq, Rab40b, Zfp276, Gmip, Abcc1, Adm2, Zdhhc13, Krt18, Ccnl1, Marchf1, Plekhg3, Abitram, Poglut3, Cdt1, Cep95, Ncoa6, Rpa3,
Spast, 2610021A01Rik, Rnf213, Ctnnbip1, Chrdl1, Mfng, Lig4, Dact1, Vkorc1l1, Slc35a3, Nop53, Clba1, Ybx3, N4bp3, Arel1, Vps26b, Cdkal1, Pip4p2, Tmem62, Fads6, Cnn3, Mrpl13, Rsl24d1, Abl1, Katnal2,
Sntb1, Rarres2, Mdh1b, Zfyve16, Efcab14, Jrkl, Nes, Qrsl1, Armc5, Cpne2, Klc3, Chmp3, Astl, Pgm2l1, Alg8, Mthfd1, Aurka, Bambi, Pggt1b, Ubxn1, Polr2i, Dnmt3l, Ywhab, Rab31, Pigl,
Lkaaear1, Psd, BC034090, Fez1, Tex12, Cilk1, Slc35f6, Lancl1, Ak5, Nox4, Trpv4, Eefsec, Tmbim6, Dcaf1, Ccn1, Cnih1, Fndc4, Wdr35, Umad1, Cyrib, Rhot2, Mxd3, Mpv17, Snai2, Mbnl2,
Saysd1, Wtip, Filip1l, Bicd1, Isl1, Marchf10, Zfp174, Shank1, Camp, Mrps25, Zfp414, Hmga2, Zfp758, Piga, Mgat5, Ppp1r9b, Recql4, Sav1, Gdap1, Atox1, Trmt10b, Atad2, Cdhr4, Nat9, Spred1,
Vps35, Pdia3, Slc26a6, Zfp446, Rnaset2a, Klhl6, Mccc1, Mrpl33, Xpo4, Snhg11, Tab3, Ralbp1, Med13l, Gpr153, Snrpd2, Mthfd2l, Hdgfl2, Clec4a3, Iqank1, Tnip2, Son, Prcc, Wls, Brcc3, Bnip1,
Ppcdc, Utp23, Depdc5, Snap23, 2210418O10Rik, Flad1, Adamts18, Ptbp3, Ppp1r15a, Snx8, Gnb4, Slc38a6, Nipal1, Mdc1, H2bc27, Ift43, Brme1, Vasp, Zfp568, Fam117b, Hpgds, Lgi4, Sirt6, Top3b, Msh4,
Pabpc4l, Hsd17b7, Tbx5, Fkbp8, Cd55b, Uckl1, Dr1, Atp9a, Rapgef6, Ccr9, Gon7, Tfcp2l1, Mxi1, Lzts3, Fam174c, Cyyr1, Gys1, Rps9, Itpripl1, Ap5s1, Smpd2, Agbl3, Pde4b, Nsf, Plk1,
Prkg2, Cdk13, Flii, Slc6a9, Itgb4, Insig2, Nipbl, Ipmk, Wtap, Unc45a, Tep1, Atf5, Fxn, Eif5, Kpna1, Mef2a, Zfp92, Yaf2, Larp1b, Ncam2, Col25a1, Eln, Paxx, Ctr9, Rnf139,
Slc8a3, Gpr143, Dhodh, Dhx30, Ttc4, Vat1l, Gm28042, Ripor1, Abraxas2, Epo, Cln3, Adgrl2, Ppil1, Dnaaf5, Msrb3, Retreg1, Zfp677, Naxd, Htra1, Abca3, Iqsec1, Bbs12, Arsg, Tshz1, Adcy10,
Zfas1, Trim13, Mageb3, Dnajc17, Ezr, Cct3, Rbm25, Slc16a11, Eef2kmt, Eif3l, Baz1a, Dennd5a, Nr4a3, Celf1, Cul9, Tmem140, Tmem220, Slc16a10, Fkbp15, Apc2, Fam120a, P2ry1, Mex3b, Setd1b, Zfp526,
Tmem138, Ppp1cc, Mfhas1, Slc24a4, Slc25a14, Drc3, Grb14, Carhsp1, Slc27a6, Gm26920, Dlx2, Kcnab2, Cenpt, Eif1, Nek5, Rnf167, Pgap4, Wdsub1, Samd4, Slmap, Ccnk, Dst, Zfp637, Tenm2, 4930444P10Rik,
Kcnj11, Zfp74, Sri, Nras, H2bc1, Smarcad1, Zbtb20, Rbm3, Ces1d, Pcsk4, Fam168a, Slc9a9, Creb3l3, Bivm, Rprm, Rnf182, Serinc1, Stard10, Gjc1, Kctd20, Zfp473, Tmsb15l, Gnl1, Kl, Ptprr,
Larp7, Med18, Taf1c, Ap1g2, Vti1b, Vdr, Gm49948, Arhgap4, Ppp4r3b, Amigo3, Gorasp2, Hcn4, Tor1aip1, Hoxb13, Ubn1, Hspb9, Mgat1, Atp10d, Aass, Prpf40b, Zbtb35, Lta, Itpk1, Fbxo46, Ndrg4,
Sars1, Map4k2, Tmem258, Ago3, Hmga1, Nbea, Stam2, Dus3l, Btnl9, Map1a, Tgfbr3l, Polr1has, Six5, Nsmf, Il4ra, Sema3c, Ppp3cb, Radil, Polr2k, Sanbr, Zfp180, Dolpp1, Stat3, Tnfsf12, Asrgl1,
Pdhb, 1810010H24Rik, Aadat, Slc25a25, Frs3, Cdca3, Isca1, Map3k14, Dtwd1, H2az1, Ankrd45, Rgs11, Orai1, Coa8, Dok6, BB014433, Pnck, Dmwd, Ropn1l, Ahcy, Hnrnpu, Mark2, Rhot1, B4galnt4, Sun2,
Dtx3, Gpx7, Tcf25, Dapk2, Lsamp, Rusc2, Fryl, Slc45a2, Fastkd3, Tmed7, Gjc2, B4galt2, Slc35b3, Aifm3, Ttyh2, Rab6a, Insm1, Pdlim1, Evi5, Idh2, Ghr, Dido1, Repin1, Pdcl3, Las1l,
Ctps1, Slc6a20a, Adgrb1, Stard7, Gata4, Fkbp2, Abt1, Echs1, Alkbh2, Katnbl1, Tppp, Cep135, Plxnc1, Kdf1, Rps28, Gpn3, Vta1, Ssbp3, Sema6c, Rrm2b, Yes1, Fam219b, Srgap3, Marchf6, Usp44,
Nf2, Pop5, Nr6a1, Mad1l1, Sp2, Fbxw4, Sap30, Fastkd1, Ceacam1, Il12b, Fam162a, Npm1, Pmepa1, Cdh24, Dcxr, Ndufb2, Ncbp1, Drc5, Fastk, Smad7, Trim23, Mad2l2, Rad54l, Sesn2, Slc35d1,
Ppm1k, Cdon, AW146154, Chrm3, Jdp2, Kcnq3, Pnkp, Rps25, Prxl2c, Nsmce2, Lilra6, Isca2, Tpcn2, Decr1, Grina, Cfap65, Mpg, Clip2, Usp53, Bcl7b, 1700056E22Rik, Abcf2, Ube2r2, Grk6, Eml2,
Ppp1ca, Mmachc, Smad3, Mroh7, Slc6a7, Mrps10, Zfp1006, Ntng1, Rab35, Psma4, Tmem179b, Lsm1, Golga2, Zfp947, Phlpp2, Zfp696, Podxl, Ttc41, Rsf1, Ano6, Ndufa1, Trim68, Nbn, Col5a3, Acot1,
Ahsa1, Thsd7a, Slc6a16, Hmg20a, Sv2c, Epn2, Pomt1, Septin7, 4930558K02Rik, Nsun3, Cox5a, Pgrmc2, Ppp2r5e, Kri1, Ntpcr, Naa60, Mroh1, Rbm12, Arhgap17, Trir, Sbspon, Megf10, Trim59, Ppp2r5b, Zfp932,
Ramacl, Gm11116, Tle1, Gpbp1l1, Nup37, AW554918, Fat4, Nr2f1, Adam28, Upf3a, Snap47, Icam5, Oser1, Ubac2, Kdm1a, Tiam1, Tmsb4x, Napg, Emilin2, Krt87, Aktip, Rasl11b, 2310057M21Rik, Kif7, Cd300lf,
Ssx2ip, Stim2, D2hgdh, Mapda, Mettl25, Numb, Epha8, Cdca7l, Lrrc74b, Draxin, Oip5, Sacm1l, Pxn, Kif16b, Akirin1, Tmc6, Hs6st1, Arhgap15, Pex5l, Nmrk1, Glis1, Lrrc28, Ppfibp2, Timm29, Lats2,
Icosl, Btg3, Adgra2, Pacc1, Atxn10, Zfp68, Sh3pxd2a, Fancg, Klhdc3, Taf5l, Med27, Epha4, Nyap1, Ppp2r1b, Bbx, Rps27, Tmem101, Fdxr, Tbck, Zkscan5, Stk11, C2, Crip2, Maskbp3, Pcf11,
Dmpk, Hgs, Rtf2, Rint1, Cdc37, Gm20390, Proca1, Map1s, Rorb, Alkbh3, Ipp, Mettl25b, Armcx5, Gstm2, Gins2, Apoo, Atp5f1d, Dnajc25, Wdr81, Twsg1, Nsdhl, Prune1, Mvk, Zzef1, Dnmt3a,
Agpat2, Mog, Rala, Zfand2b, Myl12a, Tdrp, Slc9d1, Usp49, Kcnma1, Zfp213, Gpr101, Arhgap45, Lcorl, Crkl, Etnk2, Prdx1, Zcchc9, Adgb, Abca2, Lrrc20, Ccdc87, Ddx18, Prss27, Wdr3, Niban1,
Ppfia3, Asb15, Kdm4c, Pias2, Pygo1, Fam110a, Klf13, Afg3l1, Pip4k2c, Zbtb48, Serpine2, Ttc39c, Slc5a6, Spint1, Ifnar2, Psip1, Slc24a3, Stil, Dmrt3, Casp7, Trmt6, Lin54, Adra1d, Dzip3, Syce2,
Bmpr1b, Dynll1, Cntnap2, Zfp7, Arhgap21, Bin3, Rnf10, Catip, Dgcr8, Ikzf3, Mrpl47, Adcy7, Ube2l6, Slc43a1, Slc36a4, Mogat1, Btk, Rassf1, Teddm2, Chmp4b, Casp4, Idh3g, Ighv1-77, Ei24, Mapkapk3,
Nrg2, Tmem121, Rab12, Acsm3, Med29, Hlcs, Ipo13, Plaa, Mtss1, Sp4, Gphr, Lypla1, Gmppb, Tgfbrap1, Eif4ebp2, Plekha7, Uba7, Smarce1, Sesn3, Pink1, Adamtsl5, Lipa, Gsap, Adck2, Gm9903,
Hpca, Supt16, Adgrg3, Baz2b, Shank3, 4930447C04Rik, Sde2, Tbc1d24, Jmy, Tanc1, Sinhcaf, Retsat, Npas1, Tlnrd1, Ccdc47, Frzb, Nfe2l2, Foxred1, Cul5, Dad1, Aldh1l2, Pgk1, Lrrc8c, Zap70, Sec16a,
Haus1, Foxs1, Atxn7l2, Tssc4, Zfp36l2, Gm10300, Lcor, Plvap, Cracr2a, Mtcp1, Rubcn, Ddhd2, Adam17, Phlda1, Plpp4, Zfp972, Map2k3, Brix1, C8g, Garem1, Swt1, Tmem79, Tmem198, Edem1, Dctn5,
Lrrc45, Ccdc50, Cdk17, Hacl2, Tmem216, Rin3, Fam193b, Gtpbp1, Dnaaf10, Traf7, Mpdu1, Hoxa10, Slc4a11, Rogdi, H2-K1, Gja3, Gabrg1, Inpp5b, Cog7, Renbp, Primpol, Virma, Cdh2, Exosc8, Zfp940,
Tvp23b, Tmem184a, Gpank1, Zc3h18, Tcf7l2, Gli1, Tent5c, Fam20b, Inafm1, Supt20, Slc25a51, Emc3, Ly6g6d, Zfp959, Gtf2b, Timm50, Atp5f1c, Taf1b, Lrmda, Pcmt1, Pcp4l1, Bltp3a, Kbtbd7, Mrpl58, Sclt1,
Alpk3, Wfdc9, Cabyr, Lamtor3, Efna3, Akap7, Pde8b, Ebf3, Abhd2, Slc49a3, Micu1, Gmfb, Eeig1, Spmip7, Elmod2, Ints5, Ezh2, Spata22, Ccl27a, Nedd4, Ttc7, Suv39h1, Kdm5b, Klf7, Parp11,
Lrriq1, Zkscan16, Amfr, Pcdhgb5, Tmx3, Tmem54, Egln2, Pcdh15, Tmem127, Togaram1, Gm10801, Ensa, Clhc1, Zdhhc5, Pfdn2, Lpar1, Slc2a5, Cnksr3, Hmox1, Tcaf2, Rsl1, Cnksr2, Cplane1, Fuom, Fgf3,
Tmem208, Wdr46, Riox2, Hacd1, Jmjd6, Vgll3, Btbd1, Zfp706, Dync1i2, Amigo1, Mrtfa, Gigyf2, Tmem205, Ovca2, Pmf1, C2cd2l, Rnf11, Yme1l1, Tgif1, Aqr, Zfp114, Btg1, Gcfc2, Smagp, H2ac7,
Hltf, Gnat1, Trp53rka, Zfp865, Pard3, Alyref2, Psmd2, Hddc2, Ogdhl, Slc4a4, Nr0b2, H2-T10, Exph5, Mif4gd, Btbd7, Kctd17, Dcaf7, Gaa, Mcrs1, Decr2, Maged2, Usp9x, Spata1, Antxr1, Gca,
Shisa5, Cib1, Rassf7, Ttbk2, Tafa3, Zfp595, Ccdc9b, Elovl5, Oga, Cog3, Aqp3, Ubxn6, Slc5a8, Serpinb9, Esrra, Tent5a, Ccdc39, Mtmr4, Zfp944, Rftn1, Piezo2, Sema6a, Gadd45g, Psmf1, Gm2a,
Map3k8, Cyp2w1, Bmpr2, Lrig3, Zfp948, Hirip3, Rcbtb1, Dnaja3, Tpcn1, Tec, Csgalnact1, Ciao2a, Zc3h7a, H2bc14, Bmper, Csf2ra, Rasl10b, Abhd12, Wdr44, Slc27a3, Mettl3, Zfp988, Ikzf4, Col13a1, Srsf4,
Inpp4b, Tmem165, Vps36, Ptpre, Faap24, Cartpt, Nr3c2, Dbt, Nek4, Cd300c, Cntnap5b, Fyn, Enc1, Slc6a11, Hibch, Gm11168, Gm9758, Tdrd5, Aldoa, Dap, Mmp23, Spaca1, Hvcn1, Tmsb10, Cyct,
Ets2, Tnk1, Pafah1b1, Pih1d2, Ppargc1b, Slc2a6, Tpr, Uap1l1, Crtc3, Trappc5, Pdcl2, Cnih3, Ube2ql1, Lpar2, BC106179, Chpt1, Ggt1, Fbxo2, Tuft1, Pex7, Rbm26, Lrrc14, Ift140, Hdhd5, Hycc2,
Dnajc21, Alg13, Rpl37a, Nkx3-1, Mak16, Uhrf1, Atp1a1, Azin1, Tmem106a, Meltf, Prss12, Zfp362, Ddx51, Dmrta2, Ajap1, Ahsa2, Kcnb1, Rbbp5, Atm, Aldh1l1, Glis3, Prr11, Rnf7, D5Ertd579e, Dnajc30,
Optc, Wwox, Lancl2, Zfp661, Tmem164, Nup155, Gpr4, Cenps, 4933415A04Rik, Utp18, App, H2-T23, Ark2c, Cox17, Cxadr, Slc35d2, Serp2, Dlec1, Ncoa2, Arpp21, Alg14, Mapkapk5, Mphosph6, Thg1l, Tlk2,
Hnrnpa2b1, Arl4d, Mapk1ip1l, Mien1, Cadm1, Tbl1x, Tram1, Snapc3, Rragd, Arhgdig, Tusc2, Neu3, Pcolce, Snx17, Eef1a1, Rbm20, Drg1, Sec11c, Tdrd1, Cactin, Pip5k1c, Sirpd, Lrrk1, Krit1, Myo15a,
Ndufab1, Zc3h11a, Cox6c, Gsdmd, Ppp2r3d, Cfap97d1, Ube2j1, Lhx1, Akap8, Sgo1, Zbtb26, Sox7, Ctnnal1, Dip2c, Rhobtb1, Cdr2, Olr1, Lpcat4, Cdc123, Fgd5, Lbh, Ttc13, Ccdc174, Accs, Casr,
G6pdx, Slx4, Trappc3, Mus81, Acaca, Kdelr1, Bmp6, 4930522L14Rik, Zcchc7, Uba6, Hcfc2, Mycbp2, Icam4, Aacs, Vapa, Tmem125, Ciart, Brd1, Prkaca, Adgrl4, Ablim2, Nck1, Rps6kb1, Ndufc1, Ms4a6d,
Zc3hc1, Cyp39a1, Timm8a1, Snorc, Plppr3, Slf2, Lypd6b, Rab33a, Prkag3, Cox5b-ps, Sytl1, Eif3d, Dlgap1, Heg1, Ndufv2, Cd151, Gprasp1, Pyroxd1, Rbbp6, Pbrm1, Mrtfb, Rcc2, Arl6ip6, Phactr3, Cnot11,
Ldlrad4, Kat2b, Brca2, Inppl1, Zfp407, L3mbtl4, Cdh1, Abr, Nhlrc1, Hspa1b, Ercc4, Pdcd2l, Txnl1, Stat5a, Sec24b, Zswim2, Inip, Pmm2, Zmat5, Cgrrf1, Trim11, Sema3a, Evi2a, Opa1, Hsd17b4,
Afg2a, Cd55, Coq3, St3gal4, Gm15217, Il7, Stxbp5l, Prkd1, Arl15, Gulp1, Opn3, Atg12, Ccdc28a, Ctu1, Abtb2, Smim30, Clec2l, Ca7, Myg1, Spout1, Rerg, Pfn4, Nipa2, Etfbkmt, Bloc1s5,
Sir2l1, Ehd4, Ube2e2, Pmpca, Dusp26, Serinc4, Gm28036, Srbd1, Kif26b, Ssmem1, Avl9, Sncb, Aftph, Sema5a, Etnk1, Dock10, Cpne6, Psma7, Taf6, Gpr141, Tmem14a, Dnajc22, Vcpip1, Osmr, Esr1,
Msantd3, Mterf3, Dclk2, Tnfrsf9, Kif5c, Hoxd10, Rhou, Plcb3, Pnma3, Tgif2, Trim39, Nkrf, Mkln1, Cdc25a, Galt, Rrp1b, Dennd10, Dhx57, Tagln2, Kif15, Fhl1, Dlg4, Usp30, Atp5mc2, H2ac23,
Rgp1, Arl1, 4930404H24Rik, Vps18, Uggt1, Arc, Dennd1a, Oaz2, Ccdc106, Znhit1, Siah2, Nvl, Caskin2, Cox4i1, Nkx1-1, Cdkn2c, Prpsap1, Upf2, Tex11, Mocos, Zfp871, Fbln7, Qki, Akap9, Naip6,
Ndufs3, Rnd2, Ca8, Ptpra, Snupn, Cad, Ccdc88a, Ssr3, Parl, Ankmy1, Gramd1a, H2ac12, Nucb1, Slfn8, Cbfa2t2, Trip13, Ccdc163, Tex26, Jpt1, Slc35a2, Copz1, Tmem222, Samd14, Sulf2, Tdrd12,
Septin10, 6330409D20Rik, Kcnd3, Mrpl48, Rps6ka6, Atg14, Rcan3, Nek11, Mtpn, Zfp454, Ing5, Acp3, Pdgfd, Pgap1, Adhfe1, Gtf2a2, Creb3l2, Mix23, Tmem120a, Btf3, Rasgrp1, Snrpb2, 1700020L13Rik, Phyh, Fam124a,
Pcif1, Gtf2a1l, Agpat4, Piwil1, Crybg2, Stx18, Tank, Fbh1, Ticrr, Arid3b, Slc16a6, Camkk2, Fbxo42, Pcbp2, Ranbp10, Phka2, Scn8a, Bmp8a, Tasor2, Ucp2, Nudt3, 1700128F08Rik, Tmub2, Pals1, Elovl4,
Gm43517, Rasl12, Asic5, Derpc, Col4a4, Etfrf1, Snai1, Slc4a2, Igsf6, Mtfr1, Rpl11, Fbxo24, Cers2, Arl5a, Tatdn3, Gm5447, Lratd1, Mtcl2, Kdm5d, Dipk2a, Acbd6, Ebi3, Dot1l, Espn, Med17
